# metalloendopeptidase activity

Organism: Escherichia coli K-12
Source: Gene Ontology annotations
Aspect: molecular function
Evidence codes: IBA biological aspect of ancestor; IDA direct assay; IEA electronic annotation; IMP mutant phenotype

Catalysis of the hydrolysis of internal, alpha-peptide bonds in a polypeptide chain by a mechanism in which water acts as a nucleophile, one or two metal ions hold the water molecule in place, and charged amino acid side chains are ligands for the metal ions.

Genes annotated directly (9):
- bepA (beta-barrel assembly-enhancing protease): enables, IDA PMID:24003122; IMP PMID:24003122; IEA; IBA
- ftsH (ATP-dependent zinc metalloprotease FtsH): enables, IDA PMID:10809689; IEA
- htpX (protease HtpX): enables, IDA PMID:16076848; IEA; IBA
- loiP (metalloprotease LoiP): enables, IEA; IBA
- mepM (peptidoglycan endopeptidase MepM): enables, IDA PMID:23062283; IBA
- prlC (oligopeptidase A): enables, IEA; IBA
- ptrA (protease 3): enables, IDA PMID:374413; IEA; IBA
- rseP (intramembrane zinc metalloprotease RseP): enables, IDA PMID:11689431; IDA PMID:19706448; IEA
- ycaL (periplasmic protease YcaL): enables, IEA; IBA

Genes annotated directly: enables, IEA (4):
dcp mepA pqqL ybeY

Genes annotated directly: enables, IBA (4):
- envC (murein hydrolase activator EnvC)
- ytfB (cell division protein YtfB)
- actS (amidase activator)
- nlpD (murein hydrolase activator NlpD)

Identifier: GO:0004222
Parent terms: is a endopeptidase activity; is a metallopeptidase activity
